Organism: Homo sapiens
Source: Harmonizome dataset GO Biological Process Annotations 2023
Set type: biological process
Association: gene-biological process associations from curated gene annotations
Measurement: association by literature curation

Genes (13):
ACO1, B2M, BCL2, BMP6, F3, FXN, HAMP, HFE, HIF1A, SLC11A2, SNCA, TFAP2A, TFR2

Gene list: response to iron ion
Any process that results in a change in state or activity of a cell or an organism (in terms of movement, secretion, enzyme production, gene expression, etc.) as a result of an iron ion stimulus. (Gene Ontology, GO_0010039)
Link: http://amigo.geneontology.org/amigo/term/GO_0010039
